Salmonella enterica subsp. enterica serovar Thompson: curated Gene Ontology annotations
Source: UniProt-GOA
Evidence codes: ISS sequence or structural similarity

plasma membrane (cellular component, GO:0005886)
- gdx (Guanidinium exporter): located in, ISS
